Set: NFIC::TLX1
Species: Homo sapiens
Database: Harmonizome dataset JASPAR Predicted Human Transcription Factor Targets 2025
Link: https://jaspar.elixir.no/matrix/MA0119.1
Set type: transcription factor
Association: target gene-transcription factor associations predicted using known transcription factor binding site motifs
Measurement: association by computational motif search

Genes (2500):
SLC39A13-AS1, H3C7, PRR20E, SCGB1C2, OPN1MW3, KRTAP10-6, ITM2C, H4C15, EPX, PDXP, SPNS1, ASMTL, SH2D3C, PRAMEF26, SLC25A15, ALDH3B2, HNF1A, TOM1L2, VPS36, COPS3, TUBB4B, FAM163B, PPAN-P2RY11, TSPO, GMFB,
TECPR1, NPIPA8, LGALS7B, DNAAF3, RGS9BP, FUT3, SLC48A1, F8A2, LRRC47, DUSP12, BMS1, KRTAP10-2, ATOH8, MED24, NMRK2, SPANXA2, PIGU, IL1RAP, SUV39H1, RNF138, GLYAT, ZDHHC18, PPP1R26, APOA4, SPHK1,
DPPA5, TSPO2, UFC1, HNRNPA0, MAP3K21, FAM236C, CADPS, H2BK1, IP6K2, FAAP20, NUP188, ORAI2, CCDC144A, DOLK, TMEM278, GCC1, PGLYRP1, LILRA6, PRPF19, C1QTNF8, NCF4, LDHD, ARL15, KCTD11, S100A9,
MS4A7, MS4A14, NR1I3, ELAPOR1, GPNMB, HENMT1, TNK1, SNRNP35, GDPD2, MAOB, TRRAP, CDC25A, RANBP1, PPP1R3B, ACER1, NPIPA6, ALPG, F8A1, SCGB1D1, BMF, GNAS, SUSD3, ARC, DIRAS1, GABARAPL1,
NATD1, SPAM1, SBSN, SOCS3, GRID1, MPV17L, CDIN1, ZDHHC11, KRTAP10-1, TMX3, CCDC102B, VPS72, SPACA7, PKD1L1, LRRC49, KLC3, MYO3A, TUBB2A, SSR4, FRMD4A, PTRH1, RCBTB1, TRAPPC9, SEPTIN2, MRLN,
CREB3L4, SLC2A5, CDCA8, RTEL1, ARHGEF19, STMN3, AIRIM, GSDMB, ABTB3, CC2D1A, REXO2, DNM2, SOAT1, RPS21, CYP17A1, CHCHD1, KCP, CER1, FEZ2, PDPK1, VWA7, ANKRD30A, ALKBH5, MDM2, DOK3,
CDA, BRME1, CTSZ, SPOCK1, SMIM44, MPHOSPH9, FOXE3, ST6GAL2, UQCRH, NHERF4, MAGT1, CYP1A2, ZNF679, IRF2BP1, TEF, TMED7-TICAM2, RAMP2, P2RY4, CHMP4C, STK38, DMAP1, AZIN1, FOXRED1, UBE2D3, IQSEC2,
GTF2IRD2B, ARMC2, SRPRA, ADA2, SPADH, MOGAT2, MCM7, NIPA1, TRABD, CCL24, SPDEF, ATP2B4, RGS16, TET3, RAPSN, SULT1A2, POC1B-GALNT4, PRX, KRTAP10-11, C1QTNF1, SULT1A1, NFE2L3, CYP1A1, MANF, GADD45A,
FAM110A, ADM, C2CD5, METAP1, TMPRSS4, MT4, PLAT, PRAMEF6, RRP1B, TJP3, PGP, IFNL1, STON1-GTF2A1L, OTULIN-DT, UBE2C, DNAI2, OXSR1, GABRG3, ZSWIM3, TYSND1, ZKSCAN2, LCK, NIPSNAP1, SH3GL3, FSCN2,
VAMP2, SFXN1, SEC23A, CX3CL1, IL38, PLD6, SLC4A1, SIAH1, C5AR1, APOL6, IQCJ, BLK, CAPN2, TMED2, PLS1, SDR9C7, BBC3, FAM162A, GDF10, SMC5, CCDC9B, PHETA1, CORO7-PAM16, WNT2B, DCST2,
DCST1, ELMO3, LRRC14, ALDH18A1, MED9, MAFB, FBLIM1, KANTR, MTERF4, RPLP2, RECQL4, CHMP4B, RHOT2, SMYD1, NIP7, PLCXD3, ACOT8, SEMA4A, PLPP2, ALPP, UBL4A, EIF3L, RPL37, VEGFA, GRN,
RBM5, TRAM2, ARFGAP2, NDUFS2, SPATA24, IL21R, WDR13, AURKAIP1, TNFAIP1, IFT20, PPM1N, BUB1B-PAK6, RBBP8NL, LDLR, SLC24A4, CHEK2, ZNF605, MPC1, SNRPD2, KLK2, CHFR, TRAF3, DERL1, COQ6, LEFTY2,
TSR3, FCN2, OR8K3, CCDC90B, ATP1A4, TNNT3, PPARA, FFAR2, FNTA, SLC38A1, CHMP2A, SSX1, ARSF, RIMBP2, ZNF177, SLC1A7, SLC25A34, TMEM204, PKD1, UNC93B1, PMEPA1, ARHGEF38, KCNK4, PLA2G4B, UBE2Z,
CFAP276, MIURF, AKR7A3, SLCO2A1, ZNF736, CILP2, COL4A4, KCNJ18, NUDT1, MRM2, NR4A1AS, H3Y2, SNX19, TRADD, GLRX3, KRABD5, LRRC15, FASN, SARDH, IL11RA, GUCA1ANB-GUCA1A, TM4SF5, AQP12B, ABCB10, TMEM42,
ADAM8, C1QB, SLC9C2, PCDH11X, PCDH11Y, FAAP100, GPR119, PATE2, CDHR4, PRSS21, TICRR, CXCR6, KRT71, NXT2, ATP1B2, MINDY1, PRUNE1, HOXD10, ZNF396, BCL2L2, ZNF222, FXYD7, MMP28, UCMA, FICD,
TRIB3, ZNF331, ST3GAL6, MLXIPL, AREG, ZNF185, CAMK1, TAS2R38, PRDX5, MAFF, F8A3, SPDYE8, CHAMP1, ZNF581, ZNF580, RPS9, CALML6, OR10W1, CDK10, MEA1, HERC5, CUX2, GPRASP2, TUSC1, LRRC52,
GDF3, ZNG1F, CALCOCO2, ZNF75D, PTGES, ZNF449, SLC35G3, WSCD2, GRB7, IFRD2, TIPE2, CRELD1, RAB25, TNFAIP8L2-SCNM1, ECSIT, DNPEP, DOC2A, ITIH1, CRIP2, TTLL2, TRA2B, STXBP6, GPATCH4, SPARCL1, TATDN2,
SLC75A1, DMRT3, DCDC2B, ACKR4, CHD4, ACTG1, NPM2, ZNF335, SCGB2A1, GUCA2A, WDR81, ZMYND8, HROB, GOLGA8B, ENO2, PCDH10, TRIM43B, CCDC160, SYS1, RNASE8, PRKAA1, DLK2, AVPR1A, THRA, EPOR,
APBA2, SLC27A1, ABCG5, PSME2, SOAT2, LPCAT3, STOM, MAPK6, CMTM3, LIMS1, SNF8, ZNF320, WSB1, RBM6, ATN1, KRT25, UBAP1, PRM3, PDE2A, DPRX, PRSS58, ASB16, PGAM5, EPS8L1, MAPRE1,
THG1L, FAM47E-STBD1, EMILIN2, BEND2, ZNF70, ADGRA1, BIN2, RCCD1, ST13, LOX, DGCR6L, TREX2, PNMA6E, TM4SF19, NFKB2, TAGLN3, ERICH4, ARHGAP22, CABP7, CYP2J2, DNAH1, MKS1, KHK, RDH13, KRTAP12-4,
FNBP1L, CABP4, HIBCH, GLYCTK, SLC25A2, CNIH4, ETFRF1, MZB1, RASL11B, RGS17, ATP6V0A4, VHLL, RHBG, PPP1R35, EFR3B, CDK5R1, ZNF324, ARHGEF16, FABP3, CHURC1-FNTB, MIGA2, SPANXN2, TIMP4, SPTSSB, SPON2,
THRSP, PRSS48, CPNE6, DESI2, PPM1M, PHACTR4, SPATA13, MARK2, GNG3, WDR70, SLC27A2, PRLR, ZNF326, CKM, POLR2M, RMND5B, CAPN5, PDE4C, GPR148, MFSD12, BPIFB4, NODAL, MATN2, MMP2, ZNF160,
SLC23A1, CPNE3, MYO7B, ZNF287, LCMT2, SLC10A1, CNTN1, LRRC26, MRPS6, ENOX2, LCN9, LEPROT, HHATL, CD22, ZNF761, PRAMEF5, SMIM3, ETNK2, CYP4F11, TSGA13, TVP23C-CDRT4, DMTF1, NDUFA10, ASIC3, NHLH1,
MASP2, ABRAXAS2, ERGIC2, LHX3, TYMS, SEC14L3, SPO11, ZMIZ1, FLNA, NONO, KCNH8, MMACHC, ZNF30, PBX1, CHD6, TMEM89, LEFTY1, SKOR2, SCARB1, SRSF4, ANGPT1, MIER1, STON1, ATP4B, DNAI4,
GOLGA6L25, FBL, TPTE2, FGR, SCARF2, CDON, CYP2B6, SLC7A8, SPINT4, METTL15, FBXL4, MPP2, PRAMEF4, ARL17B, SH2D5, ARFGAP3, OAF, METTL9, NARS1, ACP3, IFT70A, GRID2IP, CRCP, SOS1, CAMK2B,
NANOGNB, ITPKA, SELENBP1, GPRASP1, LEMD3, WNK2, ATG9B, VSIG2, H2AC4, HSFX4, CHST4, ENTPD6, LRRC37A3, ZNRF4, SPZ1, MPZL3, IL37, MED4, ZNF569, VKORC1L1, ZFAND1, LY75-CD302, FRRS1, WDR82, CD7,
HLF, LRFN4, HEMK1, PALLD, FKBPL, TBXT, SPACDR, H2BC4, CTSW, FAM91A1, EPHA8, CDH15, CAMTA2, LCNL1, ARHGEF28, MUC21, FTCD, TLX1, HIF1A, PI16, ZNF492, TOP1MT, DPEP2NB, PRTN3, MRPL12,
APOC1, F2RL3, PRAMEF19, CEP250, ONECUT2, MAP3K7, CENPM, TTC4, B3GNT3, PRLH, FCGRT, RNF168, E2F1, OSGEP, DIPK1B, ZFTA, DISP3, PRAMEF18, SMIM45, ASXL1, AGAP5, RHBDL1, PRAMEF11, CRYBB3, HDAC11,
DERL3, MPP4, F9, SFTPB, HINFP, GAK, PTX4, NDRG4, ACP5, MUC3B, VPS33B, NAT8, SNRPD3, KLHDC8A, ZNF146, SEBOX, AP3M2, ACSF2, NMT1, TRIP6, DCAF12L2, DCAF12L1, SEC11C, FITM1, SMOX,
FTMT, GUCD1, MELK, GPD1L, PAM16, STRADA, GIMAP8, FOLR2, OSBPL5, CPNE2, TNFRSF6B, SLC33A1, EIF2B3, NKX2-4, ZNF251, GLI1, SDR16C5, GCSAM, AK7, H2BC26, ADAM12, MRPS2, IP6K1, CHST10, COMT,
MROH7, SOD1, C2CD4C, CD244, STT3A, ZNHIT3, PRCC, HACD2, FKTN, TMEM239, ZNF630, GPR180, MOCOS, SLC41A1, LRIF1, TSPAN16, RSPH10B, HOXD4, KIF21B, DFFA, LMTK2, ACAA2, CMTM2, GOLT1A, CHRDL1,
GRPEL1, PNKD, GPR20, PEX14, SLC46A2, INHBA, SMTNL1, RPL29, SEMA4B, RAB6B, SRRT, C2CD4D, SCN11A, CHID1, WDR48, CRTAC1, UBAP1L, MGST3, NRBP2, FEM1C, ABHD14A, BRMS1L, APEX1, GSX1, BCAR1,
SAC3D1, PPIL2, SCIMP, PGLYRP4, HNRNPCL4, PUM3, SERPINB5, FBF1, KRTAP3-2, SLC25A35, ZIM2, CRYBA4, PABPN1L, RNF225, CCDC157, MECR, PEG3, NRXN2, GNG13, UGT1A7, PRICKLE1, ARPC1A, CD99, RNF150, PLCXD1,
PDE1C, AANAT, GORAB, MCHR1, CLEC18A, ARHGAP40, GPR142, TMPPE, ARPC5L, TMEM202, TLL2, NUP93, GLB1, BOLL, PSORS1C2, CD8B, KCTD2, ZFYVE19, ZNF554, RPL35, BRINP2, DEGS1, DDX60L, PEX6, TNFRSF19,
FANCF, PRPF38B, CENPS-CORT, YBEY, SERPINA9, CCAR1, PIK3IP1, KRTAP5-11, PDCD5, ANGEL2, NAT10, EIF3I, MBTPS1, ZNF180, GDNF, TMEM177, FREM3, MICALL1, TRPC4, PDIA4, PPP1R9B, LCE1A, P2RY8, KIZ, CLEC3A,
TPTE, CCDC88C, MCM3AP, TFF3, FMO4, ZG16, H2AL3, METTL27, LRRC20, AMER1, INSM1, GOLGA6D, GOLGA6B, PPP1R3F, SPIN4, SLC25A29, TOMM20, ASGR2, FBXW5, ADAMTSL2, GPR158, EGFL7, OR51G1, COL4A3, AP1B1,
PHLDB3, GPBP1L1, CNEP1R1, MAB21L4, LPAR1, SLC37A1, OR51S1, TTC12, PFKP, ERICH3, CCM2, KRTAP10-5, KCNH3, KLHL25, ZNF32, SLC10A6, PARP14, SLC6A7, RNASEH1, GAS2, BHLHA9, NOP10, SLC25A5, ADGRG3, CNRIP1,
ABCB6, TROAP, FJX1, DNAJC17, ITGBL1, TSPAN18, MXD3, MIF4GD, OR13C9, SPECC1L, TCP11L2, NDUFS8, AMZ1, CYP51A1, KIF5B, GOT2, GPR33, GLUL, SFRP5, HRCT1, RFC5, USP32, ASMT, SP7, NANOS3,
PLVAP, LIPM, CAPN13, NPHP4, TFEB, CREB3L1, IWS1, PPOX, RMND5A, OR13H1, PDE4A, H3C13, BOC, DNASE1L1, TTLL10, HVCN1, SLC25A51, NFATC2IP, HDLBP, PRKG2, FZD9, ITPRIPL1, SURF4, NECAP2, MROH6,
TMEM219, FBXL2, RRAGD, NELFCD, ORC6, GPR137, FRMD4B, KCND3, CACHD1, FZR1, SEPTIN9, TENT5B, SLC61A1, VPS13A, SLC17A9, HM13, EDNRA, BAG4, HMG20B, LARP4, PSMC3, SERPINE1, LSM1, FA2H, BAD,
ST20-MTHFS, TAF1L, ARAF, LY6E, JAML, FAHD2A, KDM8, NKX1-2, PXMP2, ZNF385B, ANXA8L1, ESD, FGF6, S100A7A, CA13, DIRAS3, FANCD2, CCZ1B, WDTC1, SCARA5, STX11, SEPTIN8, USP15, PTGES2, DKC1,
CCDC154, CD80, SYNRG, RFXAP, PPP2R5E, SAA2, ARFRP1, DHH, CDH19, ZSCAN10, TIMM50, SLC35E4, SYNDIG1, GNPTG, CACNA1A, ATXN7L2, SCGB3A2, SLC22A10, TUBA4A, TBC1D9, ZNF362, DDX51, NOC4L, PNMA5, GPR151,
RCL1, GGT1, SF3A1, BTBD6, CATSPERT, GTF2H4, PDGFC, KBTBD7, ITGA11, ZFR2, TPGS1, DPEP3, PAFAH1B2, ANKRD12, PEX10, NF1, IFNA1, PLEKHG6, RHBDL2, PITPNM2, SNRPC, ATP5IF1, SELENOW, SLC9D1, NPHS1,
LZTR1, CLIC3, KRTAP4-8, ACRBP, ANKRD45, VSX1, NOL6, WEE2, EIF4A2, BCL9L, C1QA, DENND11, ERAL1, TMEM86B, PGM3, ARHGEF26, FAM216A, NOL7, HDX, HOXC4, SLC52A3, SUPT20HL2, PEX16, OXER1, DNASE2,
PITPNM1, ROPN1, RBM14-RBM4, EMD, ABCA4, KDM6A, VPS4B, RBIS, ASPG, RSL24D1, TNRC6A, IKBKG, GPR155, CCDC159, DEFB124, YJU2, UGGT2, TCAF1, CGGBP1, RMI1, TPRN, SLAIN1, ACSM5, GNAI2, PLAC8,
TBXA2R, IFT122, DEPDC7, BAZ2A, SLC7A2, EPN3, ZNF444, UFD1, ZAP70, STPG3, FBXO15, GLT8D2, GAL3ST1, NFIL3, OAT, TIMM21, HCFC2, KDM4B, ZBTB7A, KCTD16, HCFC1R1, STOX1, OR13C4, TACR1, ATG5,
YIPF5, SLC26A11, YTHDC2, BTN3A1, THPO, FAM240C, PDK2, AARD, FAM47B, SHMT1, PPP1R3E, RDH12, PRDM7, CDC42EP1, LRIG3, MED15, RASGRP3, LYG1, ARHGEF6, AKR1A1, MYL3, OR4D9, PERM1, MBL2, OR6K3,
IFIT1B, KCTD14, NLRP6, GHRH, REPIN1, EEF1E1, MGAM, H2BW1, CRISPLD2, FAF2, SPAG1, MYO10, TNFSF13, MLEC, DEGS2, HPDL, WDR87, KCNG4, MYC, DNAI7, RUSC2, MAPKAPK3, PLS3, TMEM14A, TMPRSS9,
FES, GPRC5B, SLC23A3, FRMD3, COG3, H2BW2, H2AB2, MYADML2, SH2D4A, BCL6B, CROCC2, KCNH2, NPEPPS, TNS4, OR13C3, ADAMTSL3, OGG1, UBP1, PDZD2, NDST1, ALOX15, XAF1, BYSL, MED20, UQCRC2,
MFSD2A, FCER2, CCR9, PNPLA6, ZNF705B, VN1R5, CFAP119, OR10S1, PENK, SPANXA1, CHRNA6, ANKS4B, FIBIN, GML, SPANXD, NIM1K, DHRS7C, AGPAT5, SBK1, NOLC1, RASSF3, OR52B4, RPS15A, MRPL45, SBK3,
ATG2B, PRR13, HTR3C, TEDC1, DRC3, ERGIC1, FUBP3, DENND1B, MAPK1IP1L, DDB2, MUC5AC, RPP14, COL5A2, POLR1D, CACUL1, PER1, GSKIP, TVP23B, UBL4B, ZNF689, HTD2, ZNF606-AS1, PTPN18, MCCC1, GPR152,
YWHAB, VILL, ANKRD36, POU3F2, IPO5, GALNT5, MICU3, IFI27, LYST, CLIP4, UGT2A3, TAB2, SEMA3G, LRRC72, NPIPB6, KIFAP3, HPS1, NUPR1, WDR6, CLASRP, ECH1, STK11, PSMD4, ARMCX5, ETS1,
DNAJB6, ZNF484, ELMOD3, IL2RB, PPT2, GIMAP6, BTAF1, RETSAT, IL7, BARX1, LMNTD2, GJC2, LMAN1L, IGSF9, ITGB4, TEX11, SEC14L6, METRN, NAF1, HSPB1, BAG6, CIB4, AMDHD1, KHDRBS2, WDR54,
OR2Z1, ZNF850, UCK2, PYCR1, TMCO1, STYK1, RERE, MC1R, CNOT1, FAM107A, SRPK3, GET3, DCAF1, OR2C1, ZNF384, PLAC9, SMIM12, NUP153, SH2D4B, CMC4, REC8, CABP1, NLRX1, MINK1, TMC6,
BHMT2, GANAB, SLC15A2, LIX1L, ZNF775, ARMCX5-GPRASP2, COMMD9, STMN4, BMPR1A, CCN3, OR8G3, ZNF304, LGALS9C, ADAM15, UGT8, LCN8, UBE3D, TBC1D14, LGALS3BP, SCGB2A2, XPOT, LKAAEAR1, FGF3, FAM120AOS, KAT8,
BRS3, RBM3, HES4, LDOC1, VTN, PDE6B, CYP2S1, DPY19L3, USP48, SELENON, CIMIP1, SYT8, DDI2, HPCA, NKX6-1, IFI35, RMDN1, ATP6V1E1, PRAMEF15, PCED1A, MOGS, PITX3, IGFN1, INTS5, HYKK,
ZNF282, SLAMF8, RAB30, EIF4H, HDGFL2, SPEM3, OR2T34, XRCC6, HLA-A, NCR3, DND1, NFKBIB, AGAP9, GADD45G, SOD3, WFDC5, DAPK2, ARHGAP29, TMCC2, HTR2C, GOLGA6L22, POTEF, SLC8A3, SASS6, LPP,
GPD1, PRDM11, CACNB1, ADAMTS1, MTHFD1, AMHR2, GREB1, TRMT13, TBX10, IGSF23, ZNF197, PSPN, MARS2, ENTPD1, GLT1D1, SPANXN5, SLC13A4, SLC51B, CENPU, ZNF768, ANKRD46, TERF1, MED7, RAB13, TMEM14B,
FRMD5, KLF17, ACTRT2, GGTLC3, HMCN1, INAFM2, HEBP1, RASAL1, PIWIL1, PYROXD2, KAT6A, DOK5, TMPRSS3, APOBEC3H, NECTIN4, AFG1L, SLURP2, LDAF1, DEFB131A, ARTN, UPK1A, MYDGF, EPB41L1, CDC37, FAIM2,
PPA2, GPKOW, ARHGAP23, CARD9, MAP4K4, GALT, KRTAP12-3, RIMBP3B, NDUFA6, SLC39A1, FBXO6, GRIA2, COPRS, RPLP0, LRTOMT, KATNB1, KIRREL3, MBD1, TUBA3D, TNFRSF18, OR1N1, ESR1, SYT14, TSPAN4, DMAC2L,
LBHD2, NOTCH2NLB, MRFAP1L2, TRAPPC6A, FOXS1, TTC27, ZNF213, COX7A2L, CHST12, PDZRN3, ZNF426, COX6A1, TDP1, BPIFB2, ANKRD61, FATE1, GABRB1, NTSR2, ADIRF, SULT1C4, INTS3, TAS2R13, ARSI, NDUFA5, NUP210L,
CCL8, NCMAP, GLS2, NOTO, SPANXB1, PIGQ, PIGR, RPS17, LTBP3, ZNF280A, RDX, TMEM230, STXBP1, PHLPP2, NHLRC4, SLC45A2, KIR2DL3, FMNL1-AS1, CRTAM, TSPAN11, EEF1A2, RPL7A, PDE7A, KCNA10, MAMLD1,
ERCC1, PDCL2, ABHD8, MGAT5, RNF223, CEP170, EIF3G, NDUFAF1, PADI6, GTSF1L, DDX50, POLR1A, SLC22A3, RBMY1D, YY2, BIRC5, SLC20A2, SFXN5, FAM86B2, AIFM2, NME5, NME2, RXFP4, SBK2, TCP11L1,
PXDNL, IQCF2, GPR31, SCEL, HOXA11, RIIAD1, NAPEPLD, LGALS16, SDCCAG8, NTN3, RBM23, TMED6, KLRB1, TCTN2, HDAC4, DYDC1, CELA2B, FRMPD4, GTF2H2C, BCAP31, TNS2, XPO4, TRIM49D2, REM2, SRGAP2B,
TMEM63C, EML1, VPREB1, LYVE1, SS18, SNRPA1, CARD10, ZBTB16, GAPDHS, LCTL, TRIP10, RAB3C, TMEM43, IGSF21, NEURL4, KNOP1, COQ8B, NIBAN2, PCNX1, TLCD3B, CSP2, DRC4, PPCDC, CLINT1, ERVV-2,
TMUB2, TNKS2, COL1A2, EMILIN3, CCL14, TMBIM1, PAGE1, CNTNAP1, HAMP, SIGMAR1, TRIM28, PHF21B, SLC5A3, MAN2B2, ANKRD2, LARP1B, CORIN, TBL3, CMSS1, EXOC3, UGCG, RASSF7, GADL1, SIRT6, NUDT9,
SMIM10L2B, TTL, TMEM175, MYBPC3, MYBPC2, ERN2, BTC, ANKRD24, BTN3A3, PAPLN, PIP5KL1, MLPH, CCT8L2, SLAMF1, FMR1NB, PNPLA2, PNPLA7, SLC22A1, ZMYM3, SLC1A2, LIN9, GPR39, PLPP7, CIMIP7, CHST1,
LRRC18, PSMG4, RMDN2, PCDH18, SAFB2, PRR23A, SNAPC5, HTR1E, PRSS8, HCRT, MRPS22, KRT17, PLA2G4D, KPNA7, ENDOD1, NIFK, FRMPD3, DCAF10, GLE1, GALC, RAMP1, HBEGF, ATP8B4, POLR3GL, ANKRD34A,
SLC30A2, DDR1, RAB1A, SPOPL, ZNF208, FMNL3, WIPI1, CD44, GAST, OLA1, HCN4, AMPH, IL27RA, TUBB2B, GJD3, CPAMD8, TAS1R3, SCAMP4, ASB7, SND1, USP4, PHF24, IARS1, YJU2B, TIMP1,
NOTCH4, FANCM, SCRIB, RNF208, MAB21L1, OXA1L, PMM1, CEACAM16, PPFIBP1, RCC1, PLEKHH3, MSLN, ANGPTL5, IL32, GCSAML, KRTAP9-6, MAGEC1, PDE8B, GPR78, DGKG, UGGT1, MYO1D, TRPC5OS, SLC37A4, KRT74,
PKN1, RFPL2, CRCT1, AADACL4, TREX1, IL22RA1, FIGNL1, MED25, VCPKMT, UBXN1, GABARAPL2, RGS22, PTS, METAP2, TAF9B, DPP6, VN1R2, DARS2, STEEP1, GSTT4, ITGA8, RAB3GAP2, GAS2L1, LGALS12, NMI,
CTSF, BSCL2, DNAH17, ERICH5, ATAT1, LMNB2, UGT3A2, ACSM4, CANX, INS-IGF2, WFDC10B, KIF18A, BARD1, SNX15, HMGA2, DPY30, ARSK, BEGAIN, MYO1E, TRNT1, CX3CR1, DCP1A, LRRC10B, INS, POC5,
BRK1, GJB4, RAI2, E2F4, CDC7, ZFP28, SMARCA5, POMZP3, CYB561A3, DMKN, TTR, MIPEP, CCNL2, MIX23, UTP11, DOP1A, LINS1, RIPOR3, KRTAP11-1, ZNF836, RAB33B, SLC17A6, IQCJ-SCHIP1, DNPH1, SLC7A1,
SLC35F1, ADGRD2, MTX1, TPI1, AMT, UBALD2, IGSF5, CYP27A1, KCNN1, PPIAL4E, HCK, COX6C, EDA2R, MRGPRE, SLA2, ZNF133, LAGE3, CMTM8, ZNF382, TAS2R41, VIPR1, CTDSP1, PPIP5K1, CTRB2, SGCE,
CENPH, EVPL, GMPPA, SURF6, KIAA1191, RAB26, TMEM216, ARPP21, SH3RF1, ATF5, OR13C5, NT5DC3, ROBO3, PARP2, CETN1, OR6T1, SPSB1, TRIT1, LCAT, SIM2, PGA3, SLC35A3, VSIG8, TSPAN1, VDAC1,
UBXN2A, PLEKHA8, FKBP4, SNU13, RACK1, CRPPA, CIBAR1, TENT5D, MYMK, CIMAP2, UTY, BOK, HGSNAT, MPC2, FANCG, CARHSP1, ADARB2, CLEC18C, ZNF428, SHOC2, BPIFB3, RNASE13, KLF9, ANKRD60, CEBPG,
NLRC4, RGS12, ABCA12, FUT6, KCNJ10, SLC28A1, NOL12, MAGEC2, PSAT1, FXYD4, IDNK, ABCA7, NBEAL2, LGALS1, NISCH, SLC28A3, HERPUD1, HAUS1, SLC5A11, SHCBP1L, DNALI1, PGAM4, AP5S1, MEGF6, PARP6,
BAHD1, ZNF517, ATP6V1B1, CLTC, DMPK, PARS2, CCR8, ARHGAP19, ZNF358, KAT6B, TFF1, BCAN, ELOVL1, RBL2, SFTPA2, GOLGA6L7, ATP5F1A, TLE7, MARCHF1, CNMD, ETFBKMT, TAFA3, CIMIP2A, ACACA, GLDN,
LGMN, CDH22, LIAS, MYO15B, EIF5AL1, SCNN1B, IL1B, PCDHGA5, KIAA1328, RPL9, RPL6, PCYT2, TADA2A, TSLP, PLBD1, CERS6, AKR1B10, ERMN, HIP1, MCTP2, TWF2, FUNDC1, AMER2, MT1F, ARRB1,
OSTF1, VPS37D, NMRK1, ZNF644, DYRK2, NKD2, EZH2, UBASH3A, TMEM123, RTN4R, SMIM5, NQO2, MGARP, ATF4, PTGER2, SLC5A10, SIRT4, HMSD, PLIN5, FCGR1A, VWA5B2, ZBTB5, SMOC1, RABEP1, DYM,
WDPCP, INSRR, S100B, PPM1F, RNF186, EEF2KMT, TMEM47, RPL21, OR10P1, BMP15, SELENOO, BMERB1, MICOS10, G6PC1, FAM236B, TEX13C, MSL3B, BEX2, HIRA, ZNF516, YWHAE, ANKRD54, KBTBD8, CCDC106, XBP1,
TCEANC2, STAT5A, GTF3C5, KIF6, KCNS1, GRK6, SOWAHD, SLC25A52, IL13RA1, TMEM59, FAM120C, CRYBG3, SEMA7A, PAFAH1B1, GALNT18, AMACR, SNAI2, ARPC4-TTLL3, LATS1, BSX, IRS4, TLX2, GFAP, TRIM17, TOR4A,
BNIP2, PROKR2, SLC5A1, LSM14A, PHKA2, MORF4L1, MRPL36, ST3GAL3, ARHGAP18, MSH2, CSF1, NNAT, ARHGEF35, PIM3, OR10H1, SELENOP, AKAIN1, SEC61A2, MKRN2OS, SPATA16, CITED1, PRAMEF7, SEL1L3, MLYCD, ZNF497,
GPR62, LIN7C, ANP32B, FRAT2, TBC1D10B, NUTM1, SOWAHC, CFAP36, PDCD7, CALML4, RGN, JPH2, LONP1, DSEL, AGBL1, POT1, TGM3, PFAS, WNT9A, ZC3H11B, SESN2, MCMBP, TMC1, S100A1, SEC24A,
ZNF354A, CA9, COL26A1, VRK1, CRYL1, CCL4, EPC1, PDZD4, CEP290, TMTC3, EHD1, BTN1A1, ADGRE1, CISD2, PRKAG1, MOSPD3, TOLLIP, SYNJ2, SLC25A14, AGK, SH3PXD2A, UQCC2, AIFM1, RABEPK, DTX1,
MAPDA, RANBP3, SEMA3C, MSGN1, F5, ASRGL1, ODAD1, UQCC4, TMEM238L, ERLN, ACSS3, TSPAN14, ZNF383, KCTD19, RIMKLB, PPA1, NFYA, LYPD8, UBXN10, DAW1, NFKBID, SLC17A8, ZNF337, LIME1, DNTT,
MCCD1, CGB7, TRIM59, TMEM69, RNASE12, DNAJC11, ERICH6, RHEBL1, DMD, LRRC36, FAM53B, AGBL2, OSER1, NUP62CL, MAFG, TRAF1, AARS2, MB21D2, NT5C, URB1, TMEM82, GLIS2, ASPH, ALS2, SPICE1,
USP29, GOT1L1, SRMS, EDA, RAET1G, GMEB1, DNAI1, RALGPS1, ACP6, SGSM1, TLR5, DVL1, EXOC3L4, PLD4, TMEM115, STYX, COASY, RPL22, STK39, DUSP3, CAPN6, CFAP68, DNAAF6, SLC67A1, GOLGA8S,
GOLGA8F, TBKBP1, RASA4, GDI2, NPTXR, TAPT1, FCRLA, FGG, MUC4, TRIM6-TRIM34, SLC45A1, CTC1, TMEM138, DENND2A, C2CD4B, ENTPD3, PRAMEF10, ACTC1, IGFL1, MYOD1, ALAS1, PRNP, NAPRT, DUT, NDUFAF6,
LY6G5C, THEM5, SNX11, MAP4K2, SNAI3, CCDC80, CENPE, TIE1, PRDM2, NCEH1, MAP2K7, DENND6A, CHD9, KAT5, OR13C2, FAM184B, TIMELESS, HEXIM2, RASA4B, SMARCD3, ANKRD26, OR52H1, SACK1E, SOX1, ENPP7,
SRSF1, PMPCB, PTER, E2F2, TMEM229A, CAPN15, CAPN12, NKX2-5, FURIN, BCKDHA, RBM42, SHPRH, SH3BP4, EMG1, SIM1, IGFLR1, STING1, EEF1AKMT1, CBARP, GARIN5A, TEX13D, TMT1B, LITAFD, SLC18A3, LMX1B,
ACOT13, USP19, TDP2, CALR3, C8G, CHSY3, SHISA9, CHRAC1, UGT2B15, KLHL3, RFX3, GAB4, POLDIP2, TSPAN32, CREM, POU3F3, HHIPL1, KRTAP10-4, MAPK8IP2, CBR4, POU5F2, SNX13, EXOC2, GOLIM4, BCR,
ZFAND3, LARP1, LGR5, BRI3BP, GNG12, CD68, GAPDH, TRPV4, DCTD, PHKG1, PTAFR, PACS2, QPCTL, UNC13B, IKBKE, ZNF500, SSX4B, PDE6H, STKLD1, TIMM17A, POLR2J3, MEOX2, FXYD6-FXYD2, DSCAML1, FAM171A2,
PLEKHA1, ZAN, POP7, CEP83, ZAR1, SEPTIN7, CIROP, VMA12, CIMIP2C, SLC60A2, CRYZL1, PLCD4, ANKRD55, HNRNPL, TAAR5, EMILIN1, CRHR1, TMEM209, HSPA1B, ERICH2, IGFBP3, KANK1, CEP72, GEMIN7, EIF3M,
VPS35, OR52I2, CEP44, TMED10, EMC1, CHPT1, STOML1, IFI6, RGPD8, TDRKH, FBXO8, PML, RALGAPA1, FOXR1, NOD1, CCNB1, PDRG1, THAP11, CTRC, PEMT, PAICS, POLA1, SRSF9, PLAUR, CD300E,
FGFRL1, ESM1, UROC1, POLR2L, S1PR5, PLCB2, GLP2R, NFATC3, MRPL30, LRRC3C, BLNK, GDF2, ASZ1, SRGAP2, POU2F3, HNRNPCL1, HNRNPCL3, TAF10, SRPK1, ERVW-1, FAM234A, CLBA1, CATSPERE, RNF227, SELENOV,
GSG1L2, CFAP73, NPY4R2, SPMIP3, KRABD1, PPP3CA, RNGTT, SMU1, TMEM247, EEPD1, AGAP6, TNFRSF12A, ITGB2, CHRNA1, CWH43, TRPC4AP, VWA1, NBAS, EEF1D, ADAM9, WFDC6, SLC32A1, CYP2A6, HAGHL, EHF,
GRB10, MAP3K11, GTSE1, ZNF57, TM2D2, MFGE8, LRRC45, PIANP, SAP130, CCDC50, IFIH1, EXOSC1, TLCD1, CHAD, PTPN9, AGPAT4, ADRA1D, POLE, AOC1, SLC25A23, TMEM184A, EFS, MPZ, ERC2, CDK12,
DDX27, TMEM217, YKT6, SMCR8, TACC2, SCAF1, RPLP1, AP1M1, SLC25A48, OSGIN1, TNNI1, SUV39H2, TANGO6, AKR7L, NEXN, LRRD1, CFHR5, ZDHHC16, CKB, TOP3A, LZTS1, MYOG, PPM1G, CREBRF, RPS27A,
ARMC3, ACTL6B, DECR1, SLC1A5, SLC2A1, TSTD1, PIP5K1C, PI4KA, BTBD1, ARHGAP45, TENT4B, PCNX4, TMEM270, TMEM217B, ALG3, CDHR3, ALDH6A1, ARL6IP4, B3GNT9, ATPAF2, ATXN7L1, BNIP3, BCAM, CAVIN3, BEX3
